Organism: Saccharomyces cerevisiae S288C
Source: Gene Ontology annotations
Aspect: molecular function
Evidence codes: IBA biological aspect of ancestor; IDA direct assay; IMP mutant phenotype

Genes annotated directly (6):
- ISW2: enables, IDA PMID:19203228
- RAD54 (DNA-dependent ATPase RAD54): enables, IDA PMID:10506208; IDA (part of double-strand break repair via homologous recombination) PMID:32502392; IMP (part of double-strand break repair via homologous recombination) PMID:32502392; IBA
- RDH54 (DNA-dependent ATPase RDH54): enables, IDA PMID:10970884; IBA
- RTT102 (Rtt102p): enables, IDA (part of chromatin remodeling; has output SGD:S000217596; has output SGD:S000217782; has output SGD:S000217783) PMID:17188033
- SSL2 (TFIIH/NER complex ATPase/helicase subunit SSL2): enables, IMP PMID:25775526
- STH1 (RSC chromatin remodeling complex ATPase subunit STH1): enables, IDA (has input double-stranded DNA) PMID:12183366; IDA (has input single-stranded DNA) PMID:12183366

GO term: DNA translocase activity
Generation of movement along a single- or double-stranded DNA molecule, driven by ATP hydrolysis.
Identifier: GO:0015616
Parent terms: is a ATP-dependent activity, acting on DNA
